GO term: DNA ligase (ATP) activity
Species: Schizosaccharomyces pombe
Database: Gene Ontology annotations
Description: Catalysis of the reaction: ATP + deoxyribonucleotide(n) + deoxyribonucleotide(m) = AMP + diphosphate + deoxyribonucleotide(n+m).
Identifier: GO:0003910
Parent terms: is a DNA ligase activity
Aspect: molecular function
Evidence codes: IBA biological aspect of ancestor; IEA electronic annotation; IGI genetic interaction; ISS sequence or structural similarity

Genes annotated directly (3):
- adl1 (DNA ligase): enables, IEA; IBA
- cdc17 (ATP-dependent DNA replication ligase Cdc17): enables, IGI with UniProtKB:P04819 PMID:6347688; IEA; IBA
- lig4 (DNA repair ligase Lig4): enables, IEA; ISS; IBA
